Gene set: glycerol transmembrane transporter activity
Species: Homo sapiens
Database: Harmonizome dataset GO Molecular Function Annotations 2023
Description: Catalysis of the transfer of glycerol from one side of the membrane to the other. Glycerol is 1,2,3-propanetriol, a sweet, hygroscopic, viscous liquid, widely distributed in nature as a constituent of many lipids. (Gene Ontology, GO_0015168)
Link: http://amigo.geneontology.org/amigo/term/GO:0015168
Set type: molecular function
Association: gene-molecular function associations from curated gene annotations
Measurement: association by literature curation

Genes (9):
- AQP1 (aquaporin 1 (Colton blood group))
- AQP10 (aquaporin 10)
- AQP11 (aquaporin 11)
- AQP2 (aquaporin 2)
- AQP3 (aquaporin 3 (Gill blood group))
- AQP7 (aquaporin 7)
- AQP7P3 (aquaporin 7 pseudogene 3)
- AQP9 (aquaporin 9)
- LOC100509620
